# aspartyl-tRNA aminoacylation

Organism: Schizosaccharomyces pombe
Source: Gene Ontology annotations
Aspect: biological process
Evidence codes: IBA biological aspect of ancestor; IEA electronic annotation

The process of coupling aspartate to aspartyl-tRNA, catalyzed by aspartyl-tRNA synthetase. The aspartyl-tRNA synthetase is a class-II synthetase. The activated amino acid is transferred to the 3'-OH group of an aspartic acid accetping tRNA.

Genes annotated directly (2):
- dar2 (aspartate--tRNA (Asp) ligase): involved in, IBA
- drs1 (aspartate--tRNA (Asp) ligase Drs1): involved in, IEA; IBA

Identifier: GO:0006422
Parent terms: is a tRNA aminoacylation for protein translation
